overuse
Homo sapiens, Harmonizome dataset GeneRIF Biological Term Annotations

Set type: biological term
Association: gene-biological term associations from literature-supported statements describing functions of genes
Measurement: association by literature curation

Genes (7):
- ACE (angiotensin I converting enzyme)
- BDNF (brain derived neurotrophic factor)
- COMT (catechol-O-methyltransferase)
- HTR2A (5-hydroxytryptamine receptor 2A)
- SLC6A4 (solute carrier family 6 member 4)
- TPH2 (tryptophan hydroxylase 2)
- WFS1 (wolframin ER transmembrane glycoprotein)
